CTRB2 (Homo sapiens): relations recorded in curated interaction databases

CTRB2 interacts with CTRB1 (IntAct/BioGRID) [PMID 28514442].